Organism: Candida dubliniensis CD36
Source: Gene Ontology annotations
Aspect: cellular component
Evidence codes: IEA electronic annotation

Genes annotated directly (1):
- CDC10 (septin): located in, IEA

GO term: mating projection septin ring
A septin ring, i.e. a ring-shaped structure composed of septins and septin-associated proteins, located at the neck of a shmoo (mating projection). The septin ring in the neck of a shmoo may act as a barrier to localize mating factors in the shmoo tip.
Identifier: GO:0032175
Parent terms: is a septin ring; part of mating projection
